# primary ciliary dyskinesia 51

Organism: Mus musculus
Source: Alliance of Genome Resources disease annotations
Evidence codes: IEA electronic annotation

A primary ciliary dyskinesia characterized by male infertility with markedly reduced progressive motility and multiple morphologic abnormalities of the flagella, chronic rhinosinusitis and bronchitis, and recurrent upper and lower respiratory infections that has material basis in homozygous or compound heterozygous mutation in the BRWD1 gene on chromosome 21q22. Situs abnormalities have been reported.

Associated genes (1):
- Brwd1 (bromodomain and WD repeat domain containing 1): implicated via orthology, IEA based on BRWD1 (Hsa)

Identifier: DOID:0070764
Synonyms: BRWD1-related condition; CILD51
Parent terms: is a autosomal recessive disease; is a primary ciliary dyskinesia
